Factor: DOT1L (DOT1 like histone lysine methyltransferase)
Organism: Homo sapiens
Source: GTRD 20.06 (part 1 of 2)
Method: at least one ChIP-seq meta-cluster of the factor in the promoter, -1000 to +100 bp from the transcription start site

Bound genes (6142):
AAMDC, AAMP, AARSD1, AASDHPPT, ABCA17P, ABCA3, ABCA7, ABCB9, ABCC11, ABCD1, ABCE1, ABHD11, ABHD12, ABHD13, ABHD14B, ABHD15, ABHD17A, ABI1, ABL1, ABL2, ABR, ABRACL, AC001226.1, AC004156.1, AC004771.3,
AC004771.4, AC004803.1, AC004839.2, AC004895.1, AC005256.1, AC005280.1, AC005523.1, AC005614.1, AC005696.1, AC005785.1, AC005786.2, AC005920.1, AC006157.1, AC006449.6, AC007029.1, AC007686.3, AC007881.3, AC007950.2, AC008115.1, AC008494.3, AC008572.1, AC008608.2, AC008622.2, AC008686.1, AC008734.2,
AC008735.2, AC008738.1, AC008738.5, AC008763.1, AC008764.6, AC008840.1, AC009065.7, AC009086.2, AC009133.2, AC009133.4, AC009309.1, AC009403.2, AC009495.3, AC009570.1, AC009961.1, AC010198.1, AC010325.2, AC010336.1, AC010336.3, AC010761.1, AC010761.2, AC010761.6, AC010997.3, AC010997.5, AC011498.1,
AC012313.7, AC012615.5, AC012676.3, AC013394.1, AC015795.1, AC015802.4, AC015849.2, AC015912.3, AC016257.1, AC016700.3, AC016738.1, AC016773.1, AC016876.3, AC017083.1, AC018926.2, AC019131.1, AC020978.4, AC021016.3, AC022098.4, AC022154.1, AC022167.1, AC022182.1, AC023509.3, AC023790.2, AC024267.6,
AC024575.1, AC024909.1, AC025442.1, AC025766.1, AC026202.2, AC026202.3, AC026620.1, AC026691.1, AC027307.3, AC027644.3, AC034102.4, AC034102.6, AC034198.2, AC037459.2, AC044849.1, AC048341.2, AC064801.1, AC064836.3, AC067750.1, AC067930.1, AC068025.1, AC068473.5, AC068724.1, AC068831.6, AC069185.1,
AC073046.1, AC073263.2, AC073389.1, AC073575.2, AC073896.4, AC078846.1, AC078909.1, AC079305.1, AC079305.3, AC079313.2, AC079447.1, AC080013.5, AC083880.1, AC084125.1, AC084125.4, AC087164.1, AC087289.2, AC087388.1, AC087623.2, AC090115.1, AC090360.1, AC090774.2, AC091133.3, AC091271.1, AC091564.2,
AC091564.3, AC092068.1, AC092117.1, AC092953.2, AC093249.2, AC093620.1, AC093677.2, AC096649.1, AC096920.1, AC097534.1, AC098850.2, AC099343.2, AC100778.2, AC100778.3, AC100791.2, AC100830.2, AC100835.1, AC104662.2, AC104695.4, AC104758.2, AC105020.6, AC105137.2, AC106028.2, AC108673.3, AC110285.2,
AC110769.2, AC112187.3, AC112220.2, AC112721.2, AC112907.3, AC114271.1, AC114956.1, AC114956.3, AC115618.1, AC116021.1, AC116025.2, AC116348.3, AC117394.2, AC118553.1, AC120498.9, AC125494.1, AC126696.1, AC126763.1, AC127002.2, AC127024.2, AC127459.1, AC130343.2, AC135048.3, AC135050.5, AC135178.4,
AC137590.2, AC137630.3, AC137834.2, AC138207.4, AC138393.3, AC139530.1, AC140725.1, AC142472.1, AC144521.1, AC145207.2, AC145207.7, AC211476.2, AC233280.1, AC233992.1, AC233992.3, AC239868.3, AC242426.2, AC242426.3, AC242842.1, AC243585.2, AC245014.3, AC245140.2, ACACA, ACAD10, ACAD9,
ACADM, ACADSB, ACADVL, ACAP2, ACAT2, ACBD4, ACBD5, ACIN1, ACO2, ACOT7, ACOX3, ACSL1, ACSL3, ACSM1, ACTA2, ACTB, ACTG1, ACTL6A, ACTMAP, ACTN1, ACTN1-DT, ACTN4, ACTR1A, ACTR1B, ACTR3,
ACY1, ADAM10, ADAM17, ADAMTS1, ADAMTS5, ADAMTSL4, ADAP1, ADAT2, ADAT3, ADD3-AS1, ADGRA2, ADGRB2, ADGRE2, ADGRE3, ADGRE5, ADGRF3, ADGRL1-AS1, ADGRL2, ADGRV1, ADHFE1, ADI1, ADIPOR1, ADIPOR2, ADK, ADNP,
ADNP-AS1, ADPGK, ADPRM, ADPRS, ADRM1, ADSL, AEBP2, AF129075.2, AF129408.1, AF213884.3, AFF4, AFF4-DT, AFG1L, AFMID, AFTPH, AGA, AGFG2, AGO2, AGO3, AGPAT1, AGPAT4, AGPAT5, AGRN, AGTPBP1, AGTRAP,
AHCTF1, AHCYL2, AHDC1, AHNAK, AHRR, AHSA1, AHSA2P, AIDA, AIRIM, AJM1, AK6, AKAP1, AKAP10, AKAP11, AKAP17A, AKAP7, AKAP8, AKAP8L, AKIRIN1, AKIRIN2, AKR7A2, AKT1S1, AKT2, AKT3, AL008635.1,
AL009181.1, AL022328.3, AL031432.3, AL031733.2, AL031848.2, AL033528.2, AL034428.1, AL034548.1, AL049796.1, AL050403.2, AL080276.2, AL109811.4, AL109976.1, AL117332.1, AL117335.1, AL118558.3, AL121906.1, AL121944.1, AL136131.3, AL136301.1, AL137009.1, AL137060.3, AL137784.2, AL137856.1, AL138762.1,
AL138831.1, AL138831.2, AL138966.2, AL138995.1, AL139099.4, AL139246.5, AL139286.2, AL139288.1, AL158151.3, AL158211.2, AL158211.3, AL158211.4, AL158832.1, AL158835.2, AL160408.2, AL161729.1, AL162231.2, AL162258.2, AL353622.2, AL353708.1, AL353708.3, AL353771.1, AL353801.3, AL354892.1, AL355001.2,
AL355297.2, AL355490.2, AL357314.1, AL358472.3, AL358473.1, AL358933.1, AL359710.1, AL359878.1, AL360182.2, AL391069.3, AL391834.2, AL392046.1, AL445490.1, AL450992.1, AL451085.1, AL513320.1, AL590714.1, AL590787.1, AL592071.1, AL592166.1, AL592295.4, AL596094.1, AL627171.1, AL645941.1, AL691403.2,
AL691432.2, AL732314.6, ALAD, ALDH16A1, ALDH18A1, ALDH1A3-AS1, ALDH3A2, ALDOA, ALG10, ALG2, ALG3, ALG5, ALKBH1, ALKBH4, ALKBH5, ALKBH7, ALOX5, ALOXE3, ALPK1, ALYREF, AMD1, AMDHD2, AMH, AMMECR1, AMN1-AS1,
AMOTL1, AMZ2P1, ANAPC10, ANAPC11, ANAPC13, ANAPC5, ANKEF1, ANKHD1, ANKHD1-DT, ANKHD1-EIF4EBP3, ANKIB1, ANKLE2, ANKMY2, ANKRA2, ANKRD10, ANKRD11, ANKRD12, ANKRD13C-DT, ANKRD13D, ANKRD16, ANKRD17, ANKRD17-DT, ANKRD18B, ANKRD23, ANKRD24,
ANKRD26, ANKRD28, ANKRD37, ANKRD39, ANKRD40, ANKRD42, ANKRD42-DT, ANKRD44, ANKRD54, ANLN, ANO8, ANP32B, ANP32E, ANTXR2, ANXA2R, ANXA2R-AS1, ANXA4, AP000282.1, AP000692.2, AP000721.2, AP001062.2, AP001160.3, AP001178.1, AP001267.2, AP001363.2,
AP001437.1, AP002770.1, AP003068.1, AP003068.3, AP004609.3, AP005329.3, AP006621.1, AP1G1, AP1M1, AP2A1, AP2A2, AP2M1, AP3B1, AP3D1, AP3S1, AP3S2, AP4B1, AP4E1, AP4S1, AP5M1, AP5Z1, APAF1, APBA3, APBB3, APC,
APC2, APEH, APEX1, APH1A, APH1B, APOC2, APOE, APOLD1, APP, APP-DT, APRT, APTR, APTX, ARAP2, ARF1, ARF3, ARF4, ARFGAP1, ARFGEF1-DT, ARFRP1, ARHGAP11B-DT, ARHGAP17, ARHGAP30, ARHGAP32, ARHGAP4,
ARHGAP45, ARHGAP9, ARHGDIA, ARHGDIB, ARHGEF1, ARHGEF18, ARHGEF19, ARHGEF2, ARHGEF2-AS2, ARHGEF40, ARHGEF6, ARHGEF7, ARID1A, ARID1B, ARID2, ARID3A, ARID3B, ARID4A, ARID5B, ARIH2OS, ARL11, ARL2, ARL2-SNX15, ARL3, ARL5A,
ARL6IP1, ARL6IP4, ARL6IP5, ARL6IP6, ARL8A, ARMC1, ARMC6, ARMC8, ARMH3, ARMH4, ARNT, ARPC1A, ARPC1B, ARPC3, ARPC4, ARPC4-TTLL3, ARPC5, ARPC5L, ARRB1, ARRB2, ARRDC1-AS1, ARRDC2, ARRDC3, ARSK, ASAH1,
ASB1, ASB16-AS1, ASB7, ASF1B, ASH1L, ASH2L, ASNSD1, ASPH, ASXL1, ASXL2, ATAD1, ATAD2B, ATAD3A, ATAD5, ATAT1, ATE1, ATF3, ATF4, ATF5, ATF7, ATF7-NPFF, ATF7IP, ATG10, ATG16L2, ATG2A,
ATG3, ATG4B, ATG4D, ATG5, ATG7, ATL1, ATL2, ATM, ATMIN, ATN1, ATOSA, ATOX1, ATP11A, ATP13A1, ATP1A1, ATP1B3, ATP23, ATP2A2, ATP2B1, ATP2B1-AS1, ATP2B4, ATP5F1A, ATP5F1B, ATP5F1C, ATP5F1D,
ATP5MC1, ATP5ME, ATP5MK, ATP5PB, ATP5PD, ATP5PF, ATP5PO, ATP6V0A2, ATP6V0B, ATP6V0C, ATP6V0D1-DT, ATP6V1B2, ATP6V1D, ATP6V1G1, ATP6V1G2, ATP6V1G2-DDX39B, ATP6V1H, ATP8B3, ATP8B4, ATPSCKMT, ATR, ATRAID, ATXN2, ATXN2L, ATXN3,
ATXN7, ATXN7L3, AUNIP, AUP1, AURKA, AURKAIP1, AVEN, AVL9, AVPI1, AXL, AZI2, AZIN1, B2M, B3GALT4, B3GALT6, B3GAT3, B3GNT7, B4GALT1, B4GALT1-AS1, B4GALT3, B9D1, B9D2, BABAM1, BABAM2, BACC1,
BAG3, BAG4, BAHD1, BAIAP2, BAIAP2-DT, BAMBI, BANF1, BANP, BAP1, BARX1-DT, BAZ1A, BAZ1A-AS1, BAZ2A, BAZ2B, BBC3, BBIP1, BBS10, BBX, BCAP29, BCAP31, BCAR3, BCAT1, BCCIP, BCKDHA, BCL2,
BCL2L11, BCL2L12, BCL2L13, BCL6, BCL7B, BCL9, BCLAF1, BDH1, BEND3, BEND6, BET1L, BEX4, BHLHE40, BHLHE40-AS1, BICD2, BICRAL, BIK, BIN2, BIRC2, BKGD, BLM, BLOC1S3, BLOC1S6, BLTP3B-DT, BMI1,
BMP1, BMP2K, BMP2K-DT, BMP8B, BMPR1A, BMPR2, BMS1, BMS1P4, BMS1P4-AGAP5, BNIP2, BOLA1, BORCS5, BORCS8, BPI, BPTF, BRAF, BRAP, BRCA1, BRCA2, BRD10, BRD2, BRD3, BRD8, BRF1, BRICD5,
BROX, BRPF1, BRWD1, BSG, BTBD1, BTBD3, BTBD6, BTBD7, BTD, BTF3, BTF3L4, BTG1, BTG3, BTRC, BUB1, BUB3, BUD13, BUD13-DT, BUD31, BX284668.6, BYSL, BZW1, BZW1-AS1, BZW2, C10orf143,
C10orf95-AS1, C11orf21, C11orf65, C11orf68, C11orf71, C11orf98, C12orf57, C12orf60, C14orf119, C15orf61, C16orf54, C16orf95, C16orf95-DT, C17orf100, C17orf58, C17orf67, C18orf32, C18orf54, C19orf25, C19orf38, C19orf48P, C19orf53, C1GALT1, C1orf159, C1orf50,
C1QBP, C1QL4, C1QTNF12, C1QTNF4, C1QTNF6, C1RL, C1RL-AS1, C2, C21orf58, C22orf46P, C2orf15, C2orf68, C2orf92, C3orf86P, C4orf33, C4orf46, C5orf24, C5orf34, C6orf136, C6orf47, C6orf52, C6orf62, C7orf25, C8G, C8orf82,
C9orf163, C9orf40, C9orf43, C9orf72, C9orf78, C9orf85, CA2, CAB39, CAB39L, CABLES2, CACNB1, CACNB3, CACTIN, CACUL1, CACYBP, CAGE1, CALM1, CALM2, CALR, CAMK1D, CAMK2G, CAMKK1, CAMSAP1, CAMTA1, CAMTA2,
CAND1, CANT1, CANX, CAP1, CAPG, CAPN1, CAPN1-AS1, CAPNS1, CAPRIN1, CAPRIN2, CAPZB, CARD8, CARD9, CARF, CARHSP1, CARHSP1-DT, CARM1, CARMIL1, CARNMT1, CARS2, CASC3, CASKIN2, CASP10, CASP2, CASP8AP2,
CASP9, CATSPERD, CATSPERG, CBFA2T2, CBL, CBLL1, CBLN3, CBX3, CBX3P2, CBX4, CBX5, CCAR2, CCDC102B, CCDC117, CCDC12, CCDC121, CCDC127, CCDC137, CCDC154, CCDC18, CCDC183, CCDC28A, CCDC28A-AS1, CCDC34, CCDC47,
CCDC51, CCDC57, CCDC59, CCDC62, CCDC77, CCDC78, CCDC88C, CCDC88C-DT, CCDC9, CCDC92, CCDC97, CCHCR1, CCNA2, CCNB1IP1, CCNC, CCND3, CCNDBP1, CCNE2, CCNF, CCNG1, CCNG2, CCNI, CCNJ, CCNL1, CCNL2,
CCNYL1, CCPG1, CCSAP, CCT2, CCT4, CCT6A, CCT6P1, CCT8, CD151, CD164, CD27-AS1, CD2BP2, CD4, CD47, CD55, CD68, CD72, CD83, CD99L2, CDC123, CDC14A, CDC20, CDC20-DT, CDC25C, CDC27,
CDC34, CDC37, CDC40, CDC42BPA, CDC42BPG, CDC42EP4, CDC42SE1, CDC50A, CDC6, CDC73, CDCA2, CDCA3, CDCA4, CDCA7L, CDCA8, CDH24, CDHR2, CDIP1, CDK11B, CDK12, CDK13, CDK16, CDK19, CDK2AP2, CDK4,
CDK5RAP3, CDK6, CDK9, CDKL3, CDKN1B, CDKN2AIP, CDKN2B-AS1, CDKN2C, CDKN2D, CDNF, CDR2, CDT1, CDV3, CDYL, CDYL-AS1, CEACAM16-AS1, CEBPA, CEBPA-DT, CEBPB-AS1, CEBPG, CELF1, CELSR3, CEMP1, CENPA, CENPL,
CENPN, CENPO, CENPP, CENPT, CENPU, CENPV, CEP170, CEP19, CEP192, CEP250, CEP350, CEP43, CEP44, CEP57, CEP63, CEP68, CEP72, CEP76, CEP78, CEP85, CEP95, CEP97, CEPT1, CERS2, CFAP119,
CFAP141, CFAP210, CFAP251, CFAP298-TCP10L, CFAP410, CFAP418, CFAP57, CFAP61, CFAP68, CFAP95, CFAP95-DT, CFAP97, CFL1, CFL1P1, CFLAR, CGGBP1, CHAC1, CHAMP1, CHCHD3, CHCHD7, CHCT1, CHD1, CHD4, CHD8, CHD9,
CHEK1, CHERP, CHIC2, CHKA, CHKB, CHKB-DT, CHML, CHMP2A, CHMP4A, CHMP4B, CHMP5, CHPT1, CHROMR, CIB1, CIC, CIITA, CIMAP1B, CIRBP, CIRBP-AS1, CISD2, CISD3, CITED2, CKAP2, CKAP2-DT, CKLF,
CKMT2-AS1, CKS1B, CKS2, CLASP1, CLASP2, CLCN7, CLDN6, CLDND2, CLEC11A, CLHC1, CLIC1, CLIC4, CLINT1, CLIP1, CLK3, CLK4, CLN3, CLN5, CLN6, CLN8, CLN8-AS1, CLNS1A, CLOCK, CLPTM1L, CLPX,
CLSPN, CLTB, CLTC, CLUH, CMAHP, CMC2, CMIP, CMTM3, CNBD2, CNIH3, CNIH4, CNN2, CNOT10, CNOT2, CNOT4, CNOT7, CNOT8, CNPPD1, CNPY2, CNST, CNTRL, COA4, COA6, COA7, COASY,
COG1, COG2, COG4, COG8, COIL, COLGALT1, COMMD1, COMMD10, COMMD3, COMMD3-BMI1, COMMD5, COMMD6, COP1, COPA, COPB1, COPE, COPRS, COPS5, COPS7A, COPZ1, COQ4, COQ5, COQ7, COQ7-DT, COQ8A,
COQ9, CORO1A, CORO1C, CORO6, CORO7, COX10, COX10-DT, COX15, COX19, COX20, COX4I1, COX5A, COX5B, COX6C, COX7A2L, COX7C, COXFA4, CPAMD8, CPB2-AS1, CPEB2, CPEB3, CPM, CPNE1, CPNE2, CPQ,
CPSF1, CPSF3, CPSF7, CRADD, CRADD-AS1, CRAMP1, CRAT, CRCP, CREB1, CREB3L4, CREBBP, CREBRF, CREBZF, CREM, CRIPT, CRLF1, CRLF3, CRLS1, CRNKL1, CRTAP, CRTC2, CRTC3, CRTC3-AS1, CRYZL1, CS,
CSAD, CSE1L-DT, CSF2RA, CSGALNACT2, CSGALNACT2-DT, CSK, CSNK1A1, CSNK1D, CSNK1E, CSNK1G1, CSNK1G2, CSNK2A1, CSNK2B, CSPP1, CST3, CSTF3-DT, CTBP1, CTBP1-DT, CTBP2, CTBS, CTC1, CTDNEP1, CTDP1, CTDP1-DT, CTDSP1,
CTDSPL2, CTNNA1, CTNNA1-AS1, CTNNB1, CTNNBIP1, CTPS1, CTSA, CTSB, CTSG, CTSZ, CTTN, CTU1, CTU2, CTXN1, CUL3, CUL7, CUTA, CUTALP, CUTC, CUX1, CWF19L1, CXCL12, CXCR3, CXCR4, CXorf38,
CXXC1, CXXC5, CYB561A3, CYB5D1, CYB5D2, CYBA, CYBC1, CYC1, CYCS, CYLD, CYP1B1, CYP20A1, CYP2R1, CYP2W1, CYP4V2, CYREN, CYRIB, CYTH4, CZIB, CZIB-DT, D2HGDH, DACH1, DAD1, DAGLB, DALRD3,
DANCR, DAP, DAP3, DARS1-AS1, DARS2, DAZAP1, DAZAP2, DBN1, DBNL, DBP, DCAF11, DCAF12, DCAF13, DCAF16, DCAF17, DCAF6, DCAF8, DCAKD, DCBLD1, DCLK2, DCLRE1B, DCLRE1C, DCP1A, DCPH1, DCTN1,
DCTN1-AS1, DCTN4, DCTN5, DCTN6-DT, DCUN1D2, DCUN1D3, DCUN1D4, DCXR, DCXR-DT, DDA1, DDAH2, DDB1, DDIT3, DDIT4, DDX18, DDX19A, DDX19A-DT, DDX19B, DDX31, DDX39A, DDX39B, DDX39B-AS1, DDX3X, DDX3Y, DDX42,
DDX43P3, DDX49, DDX5, DDX51, DDX54, DDX55, DDX56, DDX59, DDX6, DDX60L, DEAF1, DECR2, DEDD, DEDD2, DEGS1, DEK, DENND10, DENND1B, DENND3-AS1, DENND4A, DENND4B, DENND4C, DENND5B, DENND5B-AS1, DENR,
DEPDC5, DERL2, DESI1, DESI2, DET1, DGAT1, DGKA, DGKE, DGKG, DGKH, DGKQ, DGKZ, DGLUCY, DHFR, DHFR2, DHPS, DHRS11, DHRS3, DHRS9, DHX15, DHX32, DHX9, DIABLO, DIDO1, DIP2A,
DIPK1B, DIPK2A, DIS3L, DIS3L-AS1, DISC1, DISP1, DKC1, DLAT, DLEU2, DLG4, DLGAP4-AS1, DLX2-DT, DLX4, DLX6, DMTF1, DMTF1-AS1, DMWD, DMXL1, DMXL2, DNAAF10, DNAAF19, DNAH14, DNAI4, DNAJA1, DNAJA2,
DNAJA2-DT, DNAJA3, DNAJB1, DNAJB11, DNAJB14, DNAJB4, DNAJB6, DNAJC1, DNAJC11, DNAJC13, DNAJC14, DNAJC19, DNAJC2, DNAJC21, DNAJC25, DNAJC25-GNG10, DNAJC27, DNAJC27-AS1, DNAJC3, DNAJC3-DT, DNAJC30, DNAJC5, DNAJC7, DNASE1L2, DND1,
DNLZ, DNM1L, DNM2, DNMBP, DNMT1, DOCK11, DOCK2, DOCK8, DOCK8-AS1, DOK2, DOK3, DOLK, DOP1A, DORIP1, DOT1L, DOT1L-AS1, DPH6, DPH6-DT, DPP8, DPP9, DPY19L1, DPY19L2P3, DPY19L3, DPY19L3-DT, DPYSL2,
DR1, DRAM1, DRAM2, DRAP1, DRC10, DRC5, DRC8, DRG1, DRG2, DROSHA, DSE, DST, DSTYK, DTD1, DTL, DTNA, DTYMK, DUS1L, DUS2, DUS3L, DUSP2, DUSP28, DUSP3, DUSP6, DUT,
DUT-AS1, DVL2, DXO, DYNC2I1, DYNC2I2, DYNLL1, DYNLL2-DT, DYNLT2, DYRK1A, DYRK2, DYRK4, DZIP3, E2F4, E2F5, E2F6, E2F8, E4F1, EAF2, EBNA1BP2, ECE2, ECHDC1, ECHDC2, ECHS1, ECI1, ECI2,
ECI2-DT, ECPAS, EDEM1, EDRF1-DT, EEF1A1, EEF1AKMT2, EEF1AKMT3, EEF1B2, EEF1D, EEF1G, EEF2, EEFSEC, EFCAB13, EFCAB7, EFEMP2, EFHB, EFHC1, EFNA3, EFTUD2, EGLN1, EGLN2, EGR1, EHMT1, EHMT2, EID2,
EIF1, EIF1AD, EIF1B, EIF2A, EIF2B1, EIF2B3, EIF2B4, EIF2D, EIF3A, EIF3D, EIF3F, EIF3G, EIF3H, EIF3K, EIF3L, EIF3M, EIF4A1, EIF4A2, EIF4E, EIF4E3, EIF4ENIF1, EIF4G1, EIF4G2, EIF5, EIF5A,
EIF5B, ELF1, ELL, ELOA, ELOA-AS1, ELOB, ELOC, ELOVL1, ELP3, ELP5, ELP6, EMB, EMC1, EMC3, EMC8, EMC9, EMD, EME1, EME2, EMG1, EMG1-1, EMID1, EMILIN2, EML2, EMP3,
EMSY, ENAH, ENC1, ENO3, ENOPH1, ENOSF1, ENSA, ENSG00000004866, ENSG00000064489, ENSG00000111671, ENSG00000111780, ENSG00000115239, ENSG00000116957, ENSG00000120709, ENSG00000133961, ENSG00000141858, ENSG00000141979, ENSG00000144785, ENSG00000151327, ENSG00000156273, ENSG00000158169, ENSG00000163156, ENSG00000167774, ENSG00000167807, ENSG00000168852,
ENSG00000169084, ENSG00000169093, ENSG00000170919, ENSG00000171570, ENSG00000174840, ENSG00000175741, ENSG00000176700, ENSG00000176912, ENSG00000178882, ENSG00000180385, ENSG00000181222, ENSG00000186184, ENSG00000188223, ENSG00000188365, ENSG00000196295, ENSG00000196826, ENSG00000200084, ENSG00000202093, ENSG00000203321, ENSG00000203395, ENSG00000203441, ENSG00000203497, ENSG00000203761, ENSG00000204685, ENSG00000204791,
ENSG00000205534, ENSG00000205794, ENSG00000206417, ENSG00000213160, ENSG00000213888, ENSG00000215838, ENSG00000215878, ENSG00000217488, ENSG00000221031, ENSG00000221514, ENSG00000221990, ENSG00000223478, ENSG00000223509, ENSG00000223635, ENSG00000223791, ENSG00000223799, ENSG00000224032, ENSG00000224043, ENSG00000224157, ENSG00000224321, ENSG00000224418, ENSG00000224467, ENSG00000224505, ENSG00000224616, ENSG00000224727,
ENSG00000224916, ENSG00000224988, ENSG00000225138, ENSG00000225173, ENSG00000225264, ENSG00000225365, ENSG00000225398, ENSG00000225422, ENSG00000225650, ENSG00000225675, ENSG00000225850, ENSG00000225975, ENSG00000225979, ENSG00000226419, ENSG00000226435, ENSG00000226445, ENSG00000226803, ENSG00000226864, ENSG00000227398, ENSG00000227413, ENSG00000227492, ENSG00000227671, ENSG00000227946, ENSG00000228007, ENSG00000228043,
ENSG00000228065, ENSG00000228175, ENSG00000228265, ENSG00000228274, ENSG00000228323, ENSG00000228327, ENSG00000228350, ENSG00000228393, ENSG00000228506, ENSG00000228624, ENSG00000228801, ENSG00000228839, ENSG00000228956, ENSG00000229291, ENSG00000229388, ENSG00000229407, ENSG00000229473, ENSG00000229539, ENSG00000229582, ENSG00000229715, ENSG00000229782, ENSG00000229931, ENSG00000229947, ENSG00000230021, ENSG00000230091,
ENSG00000230310, ENSG00000230530, ENSG00000230555, ENSG00000230641, ENSG00000230690, ENSG00000230955, ENSG00000231154, ENSG00000231160, ENSG00000231188, ENSG00000231881, ENSG00000232065, ENSG00000232098, ENSG00000232104, ENSG00000232412, ENSG00000232480, ENSG00000232504, ENSG00000233225, ENSG00000233396, ENSG00000233491, ENSG00000233672, ENSG00000233797, ENSG00000233825, ENSG00000233937, ENSG00000233975, ENSG00000235058,
ENSG00000235159, ENSG00000235354, ENSG00000235816, ENSG00000236017, ENSG00000236021, ENSG00000236200, ENSG00000236333, ENSG00000236677, ENSG00000237004, ENSG00000237021, ENSG00000237054, ENSG00000237436, ENSG00000237753, ENSG00000237945, ENSG00000237978, ENSG00000238058, ENSG00000239569, ENSG00000239911, ENSG00000240063, ENSG00000240790, ENSG00000242337, ENSG00000243485, ENSG00000243766, ENSG00000244513, ENSG00000244560,
ENSG00000244573, ENSG00000244627, ENSG00000244879, ENSG00000245281, ENSG00000245694, ENSG00000245750, ENSG00000245904, ENSG00000245958, ENSG00000245970, ENSG00000246263, ENSG00000246560, ENSG00000247317, ENSG00000247373, ENSG00000247993, ENSG00000248092, ENSG00000248275, ENSG00000248334, ENSG00000248925, ENSG00000249085, ENSG00000249141, ENSG00000249494, ENSG00000249650, ENSG00000249673, ENSG00000249898, ENSG00000250061,
ENSG00000250091, ENSG00000250222, ENSG00000250299, ENSG00000250519, ENSG00000250666, ENSG00000250938, ENSG00000251015, ENSG00000251131, ENSG00000251396, ENSG00000252211, ENSG00000253102, ENSG00000253320, ENSG00000253549, ENSG00000253603, ENSG00000253669, ENSG00000253695, ENSG00000253720, ENSG00000253853, ENSG00000254027, ENSG00000254333, ENSG00000254635, ENSG00000254678, ENSG00000254732, ENSG00000254762, ENSG00000254779,
ENSG00000254791, ENSG00000254887, ENSG00000254929, ENSG00000255050, ENSG00000255104, ENSG00000255139, ENSG00000255182, ENSG00000255234, ENSG00000255236, ENSG00000255292, ENSG00000255432, ENSG00000255439, ENSG00000255507, ENSG00000255568, ENSG00000255872, ENSG00000255921, ENSG00000255966, ENSG00000255992, ENSG00000256028, ENSG00000256073, ENSG00000256377, ENSG00000256591, ENSG00000256632, ENSG00000256825, ENSG00000256861,
ENSG00000256951, ENSG00000257052, ENSG00000257135, ENSG00000257221, ENSG00000257252, ENSG00000257303, ENSG00000257327, ENSG00000257433, ENSG00000257839, ENSG00000257921, ENSG00000258017, ENSG00000258048, ENSG00000258082, ENSG00000258101, ENSG00000258285, ENSG00000258325, ENSG00000258373, ENSG00000258384, ENSG00000258539, ENSG00000258568, ENSG00000258633, ENSG00000258881, ENSG00000258924, ENSG00000258957, ENSG00000258982,
ENSG00000259003, ENSG00000259088, ENSG00000259215, ENSG00000259238, ENSG00000259251, ENSG00000259467, ENSG00000259595, ENSG00000259685, ENSG00000259826, ENSG00000259843, ENSG00000259900, ENSG00000259943, ENSG00000260007, ENSG00000260093, ENSG00000260101, ENSG00000260148, ENSG00000260156, ENSG00000260209, ENSG00000260213, ENSG00000260285, ENSG00000260342, ENSG00000260352, ENSG00000260475, ENSG00000260493, ENSG00000260526,
ENSG00000260657, ENSG00000260669, ENSG00000260714, ENSG00000260742, ENSG00000260774, ENSG00000260778, ENSG00000260806, ENSG00000261416, ENSG00000261431, ENSG00000261485, ENSG00000261553, ENSG00000261691, ENSG00000261832, ENSG00000261884, ENSG00000262420, ENSG00000262660, ENSG00000263020, ENSG00000263212, ENSG00000263293, ENSG00000263307, ENSG00000263709, ENSG00000263884, ENSG00000264070, ENSG00000264538, ENSG00000264772,
ENSG00000265008, ENSG00000265118, ENSG00000265342, ENSG00000266256, ENSG00000266904, ENSG00000266929, ENSG00000266969, ENSG00000267002, ENSG00000267120, ENSG00000267121, ENSG00000267125, ENSG00000267148, ENSG00000267168, ENSG00000267174, ENSG00000267282, ENSG00000267334, ENSG00000267477, ENSG00000267519, ENSG00000267598, ENSG00000267737, ENSG00000267740, ENSG00000267751, ENSG00000267852, ENSG00000268230, ENSG00000268400,
ENSG00000268790, ENSG00000268858, ENSG00000268870, ENSG00000269019, ENSG00000269038, ENSG00000269139, ENSG00000269243, ENSG00000269307, ENSG00000269403, ENSG00000269533, ENSG00000269590, ENSG00000269646, ENSG00000269921, ENSG00000269968, ENSG00000270084, ENSG00000270177, ENSG00000270673, ENSG00000270761, ENSG00000271333, ENSG00000271380, ENSG00000271784, ENSG00000271853, ENSG00000271855, ENSG00000271857, ENSG00000271949,
ENSG00000271980, ENSG00000271991, ENSG00000272081, ENSG00000272086, ENSG00000272145, ENSG00000272146, ENSG00000272172, ENSG00000272205, ENSG00000272269, ENSG00000272277, ENSG00000272502, ENSG00000272524, ENSG00000272525, ENSG00000272562, ENSG00000272617, ENSG00000272647, ENSG00000272662, ENSG00000272677, ENSG00000272679, ENSG00000272822, ENSG00000272853, ENSG00000272888, ENSG00000272896, ENSG00000272916, ENSG00000272921,
ENSG00000272931, ENSG00000272933, ENSG00000272969, ENSG00000273154, ENSG00000273189, ENSG00000273270, ENSG00000273345, ENSG00000273432, ENSG00000273571, ENSG00000273596, ENSG00000273612, ENSG00000273674, ENSG00000273784, ENSG00000273812, ENSG00000273961, ENSG00000274259, ENSG00000274760, ENSG00000274874, ENSG00000274922, ENSG00000275198, ENSG00000275294, ENSG00000275372, ENSG00000275645, ENSG00000275693, ENSG00000275948,
ENSG00000276141, ENSG00000276470, ENSG00000276496, ENSG00000276609, ENSG00000276706, ENSG00000276784, ENSG00000277072, ENSG00000277108, ENSG00000277192, ENSG00000277460, ENSG00000277502, ENSG00000277602, ENSG00000277752, ENSG00000277830, ENSG00000277867, ENSG00000277957, ENSG00000277967, ENSG00000278020, ENSG00000278334, ENSG00000278822, ENSG00000278952, ENSG00000278963, ENSG00000278993, ENSG00000279035, ENSG00000279069,
ENSG00000279117, ENSG00000279229, ENSG00000279257, ENSG00000279259, ENSG00000279306, ENSG00000279396, ENSG00000279491, ENSG00000279601, ENSG00000279689, ENSG00000279691, ENSG00000279692, ENSG00000279696, ENSG00000279753, ENSG00000279799, ENSG00000279827, ENSG00000279901, ENSG00000279930, ENSG00000279957, ENSG00000280003, ENSG00000280069, ENSG00000280161, ENSG00000280187, ENSG00000280194, ENSG00000280211, ENSG00000280303,
ENSG00000280414, ENSG00000280417, ENSG00000280426, ENSG00000280530, ENSG00000280607, ENSG00000280893, ENSG00000281311, ENSG00000281348, ENSG00000281501, ENSG00000281741, ENSG00000281808, ENSG00000282682, ENSG00000282988, ENSG00000283064, ENSG00000283208, ENSG00000283224, ENSG00000283563, ENSG00000283580, ENSG00000283635, ENTPD1-AS1, ENTPD3-AS1, ENTR1, EOGT, EOLA2-DT, EP300,
EP400P1, EPB41L3, EPC1, EPC1-AS1, EPCIP-AS1, EPHA3, EPHB4, EPM2A-DT, EPM2AIP1, EPS8, EPS8L1, EPS8L2, ERAP1, ERC1, ERCC4, ERCC5, ERCC6, ERF, ERI1, ERI2, ERLEC1, ERLIN2, ERMARD, ERP27, ERP29,
ERVK3-1, ESF1, ESRRA, ESYT1, ESYT2, ETF1, ETFA, ETFDH, ETNK1-DT, ETV4, ETV6, EVI5L, EVL, EWSR1, EXD2, EXOC3, EXOC5, EXOC8, EXOSC1, EXOSC3, EXOSC8, EXTL2, EZH2, EZR, FAAP100,
FABP5P3, FAF1, FAF2, FALEC, FAM111A, FAM111A-DT, FAM117A, FAM117B, FAM120A, FAM120AOS, FAM120B, FAM120C, FAM133B, FAM167A, FAM168B, FAM171B, FAM174C, FAM187A, FAM193A, FAM204A, FAM20C, FAM219A, FAM222A, FAM227B, FAM32A,
FAM3C, FAM53A, FAM53B, FAM76B, FAM78A, FAM86B1, FAM86FP, FAM89A, FAM8A1, FAN1, FANCA, FANCB, FANCI, FANK1, FARS2, FAS, FASN, FASTK, FASTKD4, FASTKD5, FAU, FAXDC2, FBF1, FBH1, FBRS,
FBRSL1, FBXL12, FBXL14, FBXL15, FBXL17, FBXL19, FBXL19-AS1, FBXL20, FBXL3, FBXL5, FBXO11, FBXO15, FBXO22, FBXO24, FBXO28, FBXO30, FBXO33, FBXO34, FBXO34-AS1, FBXO36, FBXO4, FBXO41, FBXO43, FBXO45, FBXO5,
FBXO6, FBXO8, FBXO9, FBXW5, FBXW7, FCHSD2, FCMR, FDPS, FDX2, FEM1B, FES, FGD4, FGD5-AS1, FGD6, FGF9, FGFR1OP2, FH, FICD, FIS1, FIZ1, FKBP10, FKBP14, FKBP15, FKBP2, FKBP3,
FKBP4, FKBP5, FKBP8, FKRP, FLAD1, FLT3, FLT3LG, FLVCR1, FLVCR1-DT, FMC1, FMC1-LUC7L2, FMNL1, FMO5, FNBP1, FNDC3A, FNDC3B, FNTA, FO704657.1, FOCAD-AS1, FOS, FOXA1, FOXA3, FOXJ3, FOXM1, FOXN3,
FOXN3-AS1, FOXO3, FOXP2, FOXP4, FOXP4-AS1, FOXRED1, FRAT1, FRG1, FRG1-DT, FRG1HP, FRY, FRYL, FSAF1, FSCN1, FSTL3, FTH1, FTSJ3, FUBP1, FUOM, FURIN, FUS, FUT4, FUT7, FZD2, FZD5,
FZR1, G3BP1, G3BP2, GAB1, GABARAP, GABARAPL1, GABPA, GABPB1, GABPB2, GADD45A, GADD45B, GADD45GIP1, GAK, GALE, GALK2, GALNS, GALNT1, GALNT3, GANAB, GANC, GAPDH, GAPVD1, GART, GAS5, GAS6-DT,
GATAD2B, GATC, GATD1, GATD1-DT, GATM, GBA1, GBA1LP, GCHFR, GCLC, GCLM, GCN1, GDF5, GDI2, GDPGP1, GEMIN6, GFM2, GFPT1, GGCX, GGN, GGNBP2, GHITM, GID8, GIHCG, GKAP1, GLA,
GLB1, GLCCI1, GLI1, GLI4, GLIPR1, GLRX2, GLRX5, GLT8D1, GLT8D2, GLUD1, GLUD1P3, GLUL, GLYCTK, GLYR1, GMCL1, GMEB1, GMEB2, GMFG, GMIP, GMNN, GMPR2, GNA13, GNA15-DT, GNAI2, GNAQ,
GNAS, GNB1, GNB4, GNG5, GNL1, GNPAT, GOLGA1, GOLGA8A, GOLIM4, GOLPH3, GOLPH3L, GON4L, GON7, GOPC, GORASP2, GOSR1, GPALPP1, GPANK1, GPBP1, GPBP1L1, GPHN, GPN1, GPN3, GPR107, GPR132,
GPR137, GPR162, GPR18, GPR35, GPRC5C, GPS2, GPSM3, GPT2, GPX1, GPX4, GRAMD2A, GRB2, GRIA3, GRK2, GRK5, GRSF1, GSE1, GSEC, GSK3A, GSK3B, GSK3B-DT, GSPT1, GSTM3, GSTO2, GSTZ1,
GTF2A1, GTF2A1-AS1, GTF2F2, GTF2I, GTF3A, GTF3C2, GTF3C2-AS2, GTPBP2, GTPBP3, GTPBP4, GTPBP6, GTSE1-DT, GUCD1, GUK1, GUSB, GUSBP2, GYG1, GYS1, H2AC11, H2AC12, H2AC13, H2AC14, H2AC15, H2AC16, H2AC20,
H2AC21, H2AC6, H2AC7, H2AC8, H2AX, H2AZ2-DT, H2BC11, H2BC12, H2BC13, H2BC14, H2BC15, H2BC16P, H2BC18, H2BC20P, H2BC21, H2BC4, H2BC5, H2BC8, H3-3A, H3-3B, H3C10, H3C12, H4C2, H4C8, H4C9,
H6PD, HACD1, HACD3, HACL1, HACL2, HADH, HADHB, HAGH, HAGHL, HAPSTR1, HARBI1, HASPIN, HAUS1, HAUS2, HAUS6, HAUS8, HAX1, HBP1, HCFC1-AS1, HCFC1R1, HCFC2, HCG27, HCP5, HDAC10, HDAC2,
HDAC3, HDAC5, HDAC7, HDGF, HDGFL2, HDIP1, HDLBP, HEATR1, HEBP1, HECTD1, HECTD2, HELB, HEMK2, HERC3, HERC4, HERPUD1, HEXIM1, HEXIM2, HEY1, HEY2, HEY2-AS1, HHEX, HIBADH, HIF1A, HIGD2A,
HILPDA, HIPK1, HIPK1-AS1, HIPK3, HIRA, HIST2H2AA4, HIVEP1, HIVEP2, HJV, HK2, HK2-DT, HLCS, HLTF-AS1, HLX, HLX-AS1, HM13, HMG20A, HMG20B, HMGA1, HMGA2-AS1, HMGB1, HMGB2, HMGB3P22, HMGN1, HMGN2,
HMGN4, HMGN5, HMGXB3, HMX3, HNMT, HNRNPA1, HNRNPA2B1, HNRNPA3, HNRNPAB, HNRNPC, HNRNPD, HNRNPDL, HNRNPF, HNRNPH1, HNRNPH2, HNRNPH3, HNRNPK, HNRNPL, HNRNPLL, HNRNPM, HNRNPU, HNRNPUL1, HNRNPUL2, HNRNPUL2-BSCL2, HOMER1,
HOMER3, HOOK2, HOXA-AS3, HOXA10, HOXA10-AS, HOXA11, HOXA11-AS, HOXA13, HOXA6, HOXA7, HOXA9, HP1BP3, HPCAL1, HPS4, HRAS, HS2ST1, HS3ST3B1, hsa-mir-423, HSD11B1L, HSD17B1, HSD17B1P1, HSD17B6, HSDL2, HSP90AA1, HSPA14,
HSPA1B, HSPA4, HSPA5-DT, HSPA8, HSPA9, HSPB9, HSPD1, HSPE1, HSPE1-MOB4, HTATSF1, HTD2, HTR7P1, HTRA2, HTT-AS, HYAL2, HYAL3, HYCC2, HYI, HYI-AS1, HYMAI, HYOU1, IAH1, IARS1, IBA57, IBA57-DT,
ICAM4, ICE1, ICE2, ID2, ID2-AS1, IDH1, IDH1-AS1, IDH2, IDH3B, IDI1, IER2, IER5, IFITM2, IFNAR1, IFNGR2, IFRD1, IFRD2, IFT140, IFT80, IFT88, IGF1R, IGF2BP2, IGFBP7, IGFLR1, IK,
IKBKB, IKBKB-DT, IKZF1, IKZF5, IL10RB, IL12RB1, IL15RA, IL17RA, IL21R, IL23A, IL4I1, IL5, IL5RA, IL6R, IL6R-AS1, ILDR2, ILF2, ILF3, ILF3-DT, ILKAP, ILRUN, ILRUN-AS1, IMMT, IMP3, IMP4,
IMPA2, IMPACT, IMPDH1, IMPDH2, INAFM1, ING1, ING2, ING2-DT, ING4, ING5, INKA1, INO80, INO80D, INPP5A, INPP5D, INPP5E, INSIG1, INSIG1-DT, INTS10, INTS12, INTS13, INTS3, INTS5, INTS6, INTS6-AS1,
INTS7, INVS, IP6K2, IPO11, IPO13, IPO5, IPO9, IPO9-AS1, IPPK, IQCB1, IQCE, IQCH-AS1, IQCN, IQGAP1, IRAG2, IRAK1, IRAK1BP1, IRF1, IRF2, IRF2-DT, IRF2BP1, IRF2BP2, IRF3, IRF7, IRF8,
IRGQ, IRS2, IRX3, ISG20L2, ISL2, ISLR, ISM1, ISOC2, IST1, ISYNA1, ITFG2-AS1, ITGA4, ITGA5, ITGAE, ITGAL, ITGB1, ITGB1-DT, ITGB1BP1, ITGB3BP, ITM2C, ITPR1, ITPR1-DT, ITPRID2, ITPRIP, ITSN1,
IZUMO4, JADE2, JADE3, JAK2, JARID2, JMJD1C, JMJD1C-AS1, JMJD4, JMJD6, JMJD8, JOSD2, JPT1, JPX, JRK, JSRP1, JUN, JUND, KANSL1, KANSL1-AS1, KANSL2, KANSL3, KARS1, KAT14, KAT2A, KAT6A
